Organism: Mus musculus
Source: CellMarker 2.0
Tissue: Skin
Condition: Squamous cell carcinoma(SCC)

Marker genes (1):
- Itgam (integrin alpha M): reported as Cd11b; experiment (PMID 31031009)

Cell type: Myeloid cell, Skin, Squamous cell carcinoma(SCC)
Cell Ontology: CL:0000763
Papers: Adaptive Immune Resistance Emerges from Tumor-Initiating Stem Cells. Cell 2019 (PMID 31031009)
